# SCRT1 (scratch family transcriptional repressor 1)

Organism: Homo sapiens
Source: ChEA3 tissue library, upper GI
Content: genes co-expressed with the factor in samples of this tissue

Co-expressed genes (300):
MEMO1P3, SUMO1P1, MRGPRX1, SGO1P2, RP11-71H17.1, RP11-240B13.2, MRGPRX2, RP11-255M6.1, PAQR9, LGI3, PDCL3P6, KRT18P36, NYAP1, RPL5P27, ELAVL2, RP11-435F17.1, RP11-94D20.1, AC013470.6, MYH1, RPS16P8, CBLN3, LL0XNC01-116E7.1, XXBAC-B444P24.10, DTX1, AP000350.6,
SIRPB2, FNDC9, KLHDC2, NR4A3, RP11-85G20.1, HORMAD1, PRKXP1, FAM8A1, HRH3, LHX2, NALF2, TMEM179, RPS4XP14, PTPN20, RPS4XP18, RPL12P28, CLEC2L, ZFP91-CNTF, NEUROD4, PCDHA11, RP11-1109M24.14, HCN2, AC079753.4, USH1C, ERC2,
ECEL1P2, TBX4, PARL, PAX4, DDX25, ZNF660, RELL2, SOX4, SLC6A17, BX842568.4, EIF4BP6, ACTBP11, RP1-159A19.3, TMEM198, SAMD5, MTCYBP28, SHLD2P1, EPB41L4A, RP11-124G5.1, CACNB3, LTAP1, CACNA1B, RPL31P2, DNALI1, GLP1R,
PCDHA7, KRTAP4-1, TEX21P, CLCN4, CASQ1, CCBE1, PLEKHG7, EEF1DP1, EBF3, ADAMDEC1, MTND1P9, STMN1, CCDC28A, RP11-333A23.1, F2RL2, CTLA4, TRIM60P19, CFAP157, CYP3A51P, CENPS-CORT, RP11-30L15.4, AFAP1, RPS2P6, FASLG, ZNF564,
ARHGAP42, NUDT14, CELA2A, CTNNBIP1, EEF1A1P19, RP11-134F2.8, USH1G, VENTX, CDK5R2, USP7, RPLP0P2, FLJ42102, LYSET, RPS4XP6, BRD9, TLE2, RP11-567O18.1, APBA1, SYT2, DYM, RP11-452N17.1, RASSF9, TH, LINGO2, PSD2,
AC104634.3, SYNPO2L, GSTA9P, RP11-1060J15.3, KBTBD11, RPL5P10, SWSAP1, NOTCH2P1, RP11-1264N5.1, KLHL13, CDK7, NANOS3, RP11-220D10.1, TNFSF11, NIPA1, ALK, TUBB1, ZNF48, RPL5P14, OMA1, PTTG2, TDRD12, F12, CDK16, ZIK1P1,
TENT4B, RAE1, RSU1P2, ANKEF1, MRGBP, SINHCAF, KLF6, XYLB, STMN2, DTNA, SOX18, SLC35B1, TAF9, SNPH, MCPH1, PTH2R, SOX17, OLFM3, RPS8P3, RFC3, KCNQ5, PLAAT2, PSME3IP1, ADGRE2, HSPA4L,
LRRFIP2, TMCO4, RP11-44D5.1, PEX1, JAKMIP2, SECTM1, RPL35P9, DRC10, MARS2, TMEM156, MARCHF11, NSRP1, ZNF792, CCT6A3P, IFIT5, TRAPPC2L, DNAJC12, SNAPC4, IRAK1BP1, RPL23AP85, RPL17P22, GLULP5, RP11-178C3.6, SEC14L1, ARSJ,
WBP2NL, ZNF501, ACTR1B, R3HDM2P2, RP11-84O12.2, SCAMP5, NT5C2, CACNG3, GPN3, RP5-1198O20.5, CCDC178, ZNF674, ANKMY2, MTCL3, ACAD8, PLEKHM3, PLCD3, SMAGP, GNB3, TRAM1L1, ERN1, RNF150, SUCLG1, MYO18A, CRHBP,
MMP3, RP11-572P18.1, PATE2, RP11-157L3.11, ZFP30, BAGE2, ADAM11, RP4-791K14.2, TUBA5P, CAVIN4, AC006978.6, NIFKP4, SNAP91, B3GALT1, ABHD15, INA, RPS4XP5, HPCA, HNRNPCP8, KLHL14, BLACE, RUMY3, SSX2B, AC017081.1, AC017081.3,
NNAT, FABP6, FGD3, TNRC18P3, TMEM54, THAP12, GTF2IRD1, AGGF1P8, FOXD3, MTCH1, SMOX, LRFN1, PRKAB2, EEPD1, COX6B1, USP47, RP11-42D20.1, RP11-58E21.1, GOLPH3L, PLCB1, RP11-44M6.3, ZMIZ2, SUGT1P3, DNAH10OS, ADD2,
KCTD16, CRMP1, CNPY3, DYNLL2, RNF130, SLC4A1AP, RPS4X, TERF1, MIR9-1HG, FBXL3, MAP4K1, ISCA2, MRPS31P5, RAD9A, MTCO1P15, MEX3A, CLGN, EEF1A1P1, PABPC1L2A, TRPA1, SHTN1, RRP36, PRSS12, TOMM40L, HMOX2
